Tietz syndrome
Drosophila melanogaster, Alliance of Genome Resources disease annotations

A syndrome that is characterized by congenital profound bilateral sensorineural hearing loss and generalized albino-like hypopigmentation of skin, eyes and hair that has material basis in mutation in the MITF gene on chromosome 3p13.

Identifier: DOID:0090002
Synonyms: albinism and complete nerve deafness; albinism-deafness of Tietz; hypopigmentation-deafness of Tietz; TADS; Tietz albinism-deafness syndrome
Parent terms: is a oculocutaneous albinism; is a autosomal dominant disease; is a syndrome; is a Deafness
Evidence codes: IEA electronic annotation

Associated genes (1):
- Mitf (mitf): implicated via orthology, IEA based on MITF (Hsa), Mitf (Mmu)
